Organism: Homo sapiens
Source: Harmonizome dataset DisGeNET Gene-Phenotype Associations
Set type: phenotype
Association: gene-phenotype associations curated from genetic association studies
Measurement: genetic association by data aggregation from genome-wide association and other genetic association studies

Genes (9):
KRAS, MC1R, OCA2, PCSK1, PDE4D, POMC, PRKAR1A, TYRP1, ZNF469

Gene list: Red Hair
Link: https://www.disgenet.org/browser/0/1/0/C0239803
